Compound: FLUDIAZEPAM
Species: Homo sapiens
Database: DGIdb

Targets (17):
- GABRA1 (gamma-aminobutyric acid type A receptor subunit alpha1): TEND, TdgClinicalTrial
- GABRA2 (gamma-aminobutyric acid type A receptor subunit alpha2): TEND, TdgClinicalTrial
- GABRA3 (gamma-aminobutyric acid type A receptor subunit alpha3): TEND, TdgClinicalTrial
- GABRA5 (gamma-aminobutyric acid type A receptor subunit alpha5): TEND, TdgClinicalTrial
- GABRB1 (gamma-aminobutyric acid type A receptor subunit beta1): TEND, TdgClinicalTrial
- GABRB2 (gamma-aminobutyric acid type A receptor subunit beta2): TEND, TdgClinicalTrial
- GABRB3 (gamma-aminobutyric acid type A receptor subunit beta3): TEND, TdgClinicalTrial
- GABRD (gamma-aminobutyric acid type A receptor subunit delta): TEND, TdgClinicalTrial
- GABRE (gamma-aminobutyric acid type A receptor subunit epsilon): TEND, TdgClinicalTrial
- GABRG1 (gamma-aminobutyric acid type A receptor subunit gamma1): TEND, TdgClinicalTrial
- GABRG2 (gamma-aminobutyric acid type A receptor subunit gamma2): TEND, TdgClinicalTrial
- GABRG3 (gamma-aminobutyric acid type A receptor subunit gamma3): TEND, TdgClinicalTrial
- GABRP (gamma-aminobutyric acid type A receptor subunit pi): TEND, TdgClinicalTrial
- GABRR1 (gamma-aminobutyric acid type A receptor subunit rho1): TEND, TdgClinicalTrial
- GABRR2 (gamma-aminobutyric acid type A receptor subunit rho2): TEND, TdgClinicalTrial
- GABRR3 (gamma-aminobutyric acid type A receptor subunit rho3): TEND, TdgClinicalTrial
- TSPO (translocator protein): TTD
